Organism: Homo sapiens
Source: Enrichr library Rummagene transcription factors
Set type: gene sets mined from supplementary tables of open-access papers
Resource: https://rummagene.com/

Genes (1221):
ARHGAP15, ZNF679, DDTL, TBL1X, GABRE, NKAIN2, A4GALT, PP2D1, SEL1L3, VAT1L, CCL1, BCR, ADAMTS2, CD300C, OPN3, PIAS3, SLC16A1, PDXDC1, IFT22, COBLL1, ADORA2A, TTC23L, MAGED1, COX10, VAV3,
KARS1, GPR173, NDUFS6, TBX1, KIR3DP1, TRIM21, KIR2DS3, HS3ST3B1, SLC60A2, TGFBR3, FDFT1, RPL36A, ANAPC4, PINX1, TBC1D22A, SPATA22, PRRG1, TAS2R1, AP1S2, KIR3DL3, CFAP100, OR4C5, ZNF879, ADGRA3, STEEP1,
CLCC1, PLCB1, PITPNA, TENM1, IMMT, ARHGAP10, PTCD3, DGAT2L6, CFAP107, COTL1, KIF19, FHIT, RGS7, PSPC1, RANBP1, ADGRE1, AADACL4, MTMR10, LCP1, SYK, TMEM186, ARHGEF5, SP110, PRKCZ, CTNS,
CSMD2, SLC25A24, TYW1, TMEM127, PDLIM5, DHCR24, FGD1, SLC35F2, TMEM87B, CD8B2, CNTN6, PGM5, DLGAP2, ASB9, L3MBTL4, MORC1, CNST, LHFPL1, KMO, NID1, DNAI7, ZNF665, STK26, SLC5A4, NDE1,
SGSM1, PFKFB1, SEC23B, DGCR8, SH3RF3, JAK2, GPR174, CXADR, STARD8, ERAP1, TWSG1, KIR3DS1, TEX11, SIGLEC16, CYRIB, CALHM2, CDK14, ZC3H8, SV2C, PLAC9, ZNF787, FPR2, OR51E1, A1CF, ATG5,
GGTLC1, SLC6A14, H6PD, MLPH, DDT, ASB13, PLD5, WWOX, CGNL1, ICA1, VAV1, TLCD3A, TIMM22, IGLL1, HAPSTR1, LMAN2L, MAFF, NOX4, NTF3, DNAJC6, ANKRD39, DHX8, TCP11L1, OR1A1, MTM1,
FAM151A, PDE3B, MRPL40, LVRN, ABAT, CTNNA3, GUCD1, MUC4, HDHD5, NLGN4Y, BSPH1, MCTP2, GLIS3, ZNF429, MMUT, TRMT2B, BTK, PDE1C, PAK2, AFF2, HK2, OR52H1, PPP1R13L, FAM178B, FAM117B,
MRPL35, ASTL, KIAA1671, AR, PDCD11, SPAG16, MTMR1, NCAPH, ZSCAN5C, NR0B1, CALHM1, TNFRSF19, SLC2A3, FAM168B, CLN8, CSGALNACT1, CABIN1, COL27A1, PNPT1, TMEM169, AGPAT4, MMP11, NOS1AP, ABCC4, EFNB1,
SH3GL2, TMEM121B, KIR2DP1, SLC41A3, CAP2, BTG3, PPARGC1A, TTYH2, MPHOSPH8, OTC, DYNC2H1, LRRC74B, DENND4C, LRRC28, GGTLC3, MAP3K15, CEP20, AKR1C4, RTL4, TMX4, PITRM1, OR52M1, PDK3, KLHL4, HEPH,
PSPH, GLYATL3, OSBPL11, ZNF506, RNF17, ATP2A3, GALNT11, CXCL3, DPCD, CLEC3A, PRR11, ACOXL, RHOJ, KIR2DS1, CD86, VWA8, ADGRD1, AK3, TERF2IP, IL13RA1, RNF130, LSP1, IGBP1C, CD19, GNB4,
CRKL, SPSB1, ABCC1, EDA, PDXDC2P, MKRN2, CFAP47, FUT8, UGDH, AKNA, TXNRD2, HK3, SRBD1, B3GLCT, RREB1, SH3D19, MAP7D2, LILRA6, SRPX, LARGE1, FAM216B, XYLT1, GLRA2, NANOGP8, CNTNAP2,
VWF, GLOD4, SYNRG, TASOR2, GNB1L, RPF2, REV3L, NUP98, CLNK, SUMF1, SNTG1, FCN1, CYP2C19, SHPK, MAPK3, MCPH1, GPBP1L1, RAB5A, TSPAN7, SORBS2, SIGLEC11, DAP, ACACA, HAUS6, TMEM35A,
ACAT1, HNF1B, MYOM2, SLC45A2, DOCK11, SKA1, CTPS2, ANKRD12, EIF2S3B, GLDC, MYT1L, PGR, ZFX, TYRP1, CHORDC1, STYXL1, TMEM268, ANKS4B, SLC2A14, APBB1IP, CASK, TMEM254, SMARCA2, MAPK9, SRRM3,
GRM8, SIGLEC10, ART1, GK5, CYBB, PARD3, SLC16A10, FANCB, HOMER1, CLDN10, XDH, RPA3, REEP1, BTRC, TYW1B, SRD5A2, BMERB1, ADAMTSL1, DACH2, PTPRM, MTNR1A, PCDH11Y, UGT2B11, NLRP2, FBXO40,
MYO19, IL4R, GRAMD4, DOP1B, TRPM1, DLG3, TRPV1, NUTM1, FAM47A, ABCG8, AKR1A1, BRIX1, CPXCR1, PDCD1LG2, SHMT1, RAB40B, NRCAM, TUBA8, DLC1, POLL, NLRP12, FGL1, NXF3, CNR1, PCID2,
IL17RA, MTUS1, IL2RG, TAF11, POLR1A, KATNAL2, MYH8, PRDM14, EIF1AY, TSEN54, NLRC4, RNPEPL1, RRM2B, DMGDH, DCLRE1C, USP9X, ARMCX5-GPRASP2, PKD1L2, ANO2, XRN1, PRKN, IGBP1, NFE2L3, CTSB, AADACL3,
ATG4A, SULT2B1, WDR64, LILRA5, SACS, LILRA2, TAF5, ASAP1, SHLD1, ST6GAL2, LPCAT1, CEP85L, GPR137B, WNT5B, IMMP2L, ERCC2, BCLAF3, AGTR2, BMPR1B, KIR2DL3, FAM50A, KRT8, MAD1L1, TVP23C, UNC93A,
ZDHHC15, RAB9A, ZNF275, PRPS2, GRM7, NXN, DRC8, KIF1A, GABRA3, CAMKK1, SLCO1B3, WDR70, BRCA1, SCARF1, MSR1, AIFM3, SLC7A3, EPHX4, UBE2G1, RCAN1, CTTNBP2, P2RX7, FBLN7, NLRP5, BBOX1,
RCOR1, EIF2S3, ADCY8, NLGN1, SMS, LAT, ABR, ZDHHC8, PLEKHB2, TEKT3, COMT, TTC23, OR1E1, DEPDC7, GALR1, MRPL1, RCL1, ARHGEF4, TEX48, PXDN, TRPC5, CEP170, PMM2, GPR142, BLTP3B,
CFL2, LEPROT, LIMS1, MOSPD2, FABP1, ERC1, TACR1, PPEF1, COL6A3, LAMA5, AKAP13, GSTP1, DNER, P2RY4, GRPR, KIR2DS4, MAGEB16, WDFY4, GCNT2, DZANK1, SCN7A, CAST, ITGAE, SLC1A1, IL1RAPL2,
OR13G1, GALNT17, UMAD1, ADAMTS17, PLEKHD1, SP140L, ACAD10, INSR, LINGO2, CRYM, TRIM58, ALDH2, LHX1, PI4KA, BMAL2, PIK3C3, RP1L1, RAB37, TGS1, ATPSCKMT, ZNHIT3, NSDHL, TRMT2A, RDH13, KLHL15,
PPP2R5E, ENOX1, DGKB, LYN, LRBA, LILRB2, XKR6, NLRP9, VIT, RBFOX1, THBS2, CRCT1, MAMLD1, DCAF12, SEMA5A, KANSL3, POLDIP3, OXA1L, DIPK1C, SETMAR, SLCO1B7, RPGR, SLC22A2, FCN2, SLC34A2,
ZNF185, DPPA3, PLPP6, EFHC2, PLCB4, CCL3, ELAPOR1, FER1L5, TRDN, DUXB, CMPK1, SULT2A1, CDC45, KIR2DL2, GGT2P, CD9, SLC12A6, SULT1E1, OR51E2, UGT2A1, CNNM3, CNTNAP5, ACACB, PPFIBP1, OR51Q1,
ACOT11, SNX19, PPM1B, INPP5K, AHR, SMCHD1, CARD11, GTPBP10, ADRA2B, POLA1, ADAT1, FAM149A, CRX, MTX2, ATP12A, DPP6, NKAP, ZDHHC19, SPNS3, EIF1AX, IGSF1, TJP1, CERK, MALL, PASD1,
CNTNAP4, CCSER1, NPHP1, ESRRG, C1GALT1, ERO1B, KIR2DL4, SETD4, SPNS2, KIR2DL1, CACNA2D1, NUDT11, CD300A, KLKB1, MED15, IGLL5, ZMYM5, DUSP14, RIMBP2, CUBN, CSMD1, WDR1, IGSF11, IL5RA, YPEL2,
KANTR, UBR5, ACOT9, GRID2, KIR2DS5, TRPC6, COL28A1, CAND2, GLUD2, PDE8A, ZFP42, CNTN4, FMN1, MYH11, TBCE, TNFAIP8, DCAF5, SMIM31, ADCY2, SMOC2, ARHGAP6, FAM47DP, UGT2B10, ATP2C2, GALNTL5,
DHRS3, BIRC8, NYX, SMG8, AFF1, PPIE, SCLT1, BHMT2, FLYWCH1, NUDT10, BCAT1, OR5AU1, TSPAN9, MPP1, SLC24A2, RAB40A, AKR1C1, PRDM16, ATM, CEMIP2, SLCO1B1, DNAI2, CALN1, OR1E3, KLC3,
ZNF670, KLF13, CEP162, CYB5D2, GPC4, PRKCE, BTN2A2, XRCC5, TMEM132D, GLUD1, P2RX6, HAO1, LLGL2, PIWIL1, VPS13D, CDR2, PTPRD, CDH19, IRAG2, LILRB5, DGKK, HIPK3, PCYT1B, HTR2C, GGT1,
CARHSP1, OPHN1, SULT1C3, OPCML, GRIN2A, KIR3DL2, DMXL1, RRM1, NRG3, RSU1, AIPL1, CDC37L1, B3GALNT2, DIAPH2, FGF13, TRIP12, SLC2A9, ANTXRL, SFSWAP, ATR, ZNF486, TADA2A, MAGEB1, DCC, TNR,
ATP7A, FAM47B, NCOR1, DOCK1, AP3S1, DDX52, NIPA1, LYST, MYO15B, DPY19L2P2, CECR2, CYFIP1, SMPD4, WDPCP, ANXA11, AATF, USP7, CAMSAP2, FANCM, ENTREP2, CCL3L3, KLB, AMOT, DEFA5, OTOA,
USP8, AVEN, ACP6, OXR1, ZNF286B, UGT2B28, CD300LF, PTPRG, ATP11A, MAGED2, KIR2DL5A, ADORA2B, AKR1E2, RNF216, AFDN, SULT1C4, OLFM1, UBE2A, BTBD17, CXCL2, OTUD7A, TPCN2, TTC22, SHROOM2, ZNF804B,
AKR1C3, IGF1R, AGMO, SLC7A13, SLC43A2, SEPTIN6, REG3G, BLK, OR51B2, KIF13A, ESS2, CENPQ, TVP23C-CDRT4, ZNF347, SLC5A1, KIR2DS2, OR52D1, AGPAT5, MED13, MRAP2, STXBP5L, CCDC110, COMMD10, BLTP3A, MOB3B,
DCDC2C, DNASE1L1, MAST2, MOSMO, PRAG1, OR1A2, MAP4, VRK3, CD8B, CTNND2, MID1, GPR39, SHROOM4, FAM156B, CXCL1, BTN2A3P, SI, SYAP1, EP400, SMCO2, RALBP1, DPY19L2, HIRA, GABARAPL2, CDH1,
SGCZ, PTPRN2, PNMA3, ZSCAN5B, RDM1, CYB5R4, CCDC170, SOX7, PRSS55, PHKA2, DUSP2, ZFPM2, ZNF160, KAT14, TANGO2, STK38L, ZSCAN5A, PHF8, NANOG, ICA1L, XXYLT1, FAM47C, ZXDC, RB1CC1, DYNC2LI1,
NGRN, LRP2BP, CRISP3, ARHGEF10, SERPIND1, IDS, PDLIM3, ASAH2, PCDH11X, CASKIN2, ARID5A, LTBP1, GPHN, CDYL2, OR11L1, GAS7, ELOVL6, PACSIN2, CASQ2, ARL15, TEX101, CFAP69, SERPINA7, GRK3, PCDH9,
CD99L2, PACRG, NFKBIA, IL13RA2, TCERG1L, SOWAHC, NLRP7, SP140, UBQLN3, KMT2C, GCC2, AGR3, SLC5A7, FAM156A, BAZ1A, LUZP2, EHF, PIK3CA, ACE2, CDH12, XK, SHCBP1, UGT2B17, TTC8, TMX3,
TRAPPC12, SMYD1, BMX, PIP5K1B, EML1, LTA4H, RBAK, LAIR2, HNRNPH2, FAT1, SNX8, MAGEB2, TCEANC, USP30, SULT1B1, ATP6V1G1, SIMC1, SNX25, CHRFAM7A, APBA2, ZNF148, AGAP1, LRRC18, SH3KBP1, SUMF2,
CACHD1, PUDP, ST18, NIPSNAP2, TRAPPC8, AHCTF1, KBTBD11, CUL5, ZNF697, LIAS, LITAF, PCM1, ATP6V0D2, RNF125, NRK, M1AP, PLG, MYH13, PRIM2, XKR5, SLC7A7, FZD10, CBR3, BCL2L11, FPR3,
KATNBL1, SEMA4F, LAIR1, ADAMTS18, GRIN3A, RPH3AL, CHN2, MIPEP, KDM4C, TECPR2, UGT2B7, CD274, CBR1, VLDLR, MEAK7, LNPEP, ULK1, KLK13, GPR35, RBM19, KITLG, SPPL2A, EPSTI1, RAD1, MAGI1,
FRMPD4, ZFR2, CAGE1, CHRNA7, YWHAE, CYB5A, LRPPRC, CLDN12, ZZEF1, EIPR1, ANKFY1, ARHGAP28, PRORP, DCPH1, TLR3, REG3A, ALLC, MSH2, SKA2, SH2D4A, KLHL8, F8, SULT1C2, CREM, NANOGP1,
TAB3, CPAP, NUP153, HFE, DNAJC21, MCF2L, ELK1, RAI14, DGCR2, GEMIN4, CDH13, P2RY10, PRKAB2, FAN1, F11, METTL9, TFB2M, PGPEP1L, TVP23B, ARL13A, AKAP14, NLGN4X, TUSC3, TIMM23B, CCL5,
AMACR, CYP4V2, GGTLC2, TJP2, CCDC146, ZFYVE1, MPHOSPH6, CERS3, EDA2R, MYH3, LILRA1, N4BP2, HCLS1, TSSK2, MT1X, DERL3, KAT2B, ATXN1, FBXO36, SDK1, VANGL1, LILRA4, HS6ST3, CDKN2A, CLBA1,
SFTPD, BIRC6, TUBGCP5, NLRP4, MIS18BP1, CCL3L1, TRIM34, ALKAL1, COL4A3, ZNF286A, SGMS1, AKNAD1, STARD7, SCCPDH, CFP, MAGEB4, CDCP1, SNRPC, TTLL2, COLEC11, TCEAL1, GGT3P, SYN1, KIR3DL1, SLC38A11,
TMEM132E, TFDP2, WHRN, TAMM41, EGFL6, TRIT1, RTL3, SLC25A26, ARL14EPL, TFRC, LILRA3, ASIC2, ANKS1B, LILRB1, MAP3K4, CCL18, KCNMB3, PROP1, SGCG, TMTC2, MEI4, GPRASP2, CYLC2, PDE4D, SACK1E,
MYH2, RASGEF1C, GPCPD1, ALDH1L1, ANKRD35, RAB17, SENP5, NXPH1, KLHL22, IQGAP1, RYR3, ZNF735, JMY, HEATR9, TBL1Y, CDC25A, LAMA1, BUB1, PSD3, UGT2B4, CD300E, TMEM132C, ARPP21, NLGN3, SNRNP200,
HDX, ZNF722, KIR2DL5B, SYTL5, SLC15A4, CYP2C18, CYP2C9, STRN, PFKP, RAN, NTM, MERTK, DEFB1, SMYD3, SMARCB1, ZIC3, BTN2A1, CHM, PAK5, RTKN2, UNG, DPY19L2P1, CDC42, GPC5, GP6,
P2RX1, COL26A1, PARP4, CLPTM1L, MSRA, SPATA6L, ARMCX1, PTPRJ, CYP2R1, SLC16A14, FIBIN, XRCC2, PDS5A, C1QTNF9B, PHEX, TMEM185A, GNL3L, ADAMTSL3, MMP17, TIMM23, SAXO1, EXO1, SPATA13, STK32B, KIF26B,
NAALAD2, DNAJC15, ARVCF, MAP2K3, TTC27, IL1RAPL1, DMD, RAB40AL, POLQ, ANAPC1, FH, VPS53, FXN, ENOX2, MT2A, NMUR1, STEAP2, C1QTNF9, WNK3, KLK10, ZNF880, CNNM4, AKR1C2, ATAD5, NHSL2,
COX18, RAF1, SNAP91, LEPR, UGT2B15, PMP22, NLRP3, RPL9, XIAP, TRPV3, COL4A4, BCL9, OR4B1, F10, BCO1, SNTB1, MARF1, RECQL5, NUDT7, ZSCAN5DP, ACER2

Gene set: PMC8766486-42003 2021 2990 MOESM3 ESM.xlsx-ST12-Unnamed 8 KLF6
Study: PMC8766486
